Organism: Arabidopsis thaliana
Source: Gene Ontology annotations
Aspect: biological process
Evidence codes: IEA electronic annotation

Genes annotated directly (1):
- AT2G26470 (embryonic stem cell-specific 5-hydroxymethylcytosine-binding protein): involved in, IEA

GO term: protein-DNA covalent cross-linking repair
The removal of covalent cross-link between DNA and a protein.
Identifier: GO:0106300
Synonyms: resolution of protein-DNA covalent cross-linking
Parent terms: is a DNA repair
